Organism: Macaca mulatta
Source: Gene Ontology annotations
Aspect: biological process
Evidence codes: IBA biological aspect of ancestor; IEA electronic annotation

Genes annotated directly (3):
- STIL (STIL centriolar assembly protein): involved in, IBA
- SDCCAG8 (SHH signaling and ciliogenesis regulator SDCCAG8): involved in, IBA
- HAUS7 (HAUS augmin like complex subunit 7): involved in, IBA

Genes annotated directly: involved in, IEA (7):
- HAUS2 (HAUS augmin like complex subunit 2)
- CLASP1 (cytoplasmic linker associated protein 1)
- CLASP2 (cytoplasmic linker associated protein 2)
- CDK5RAP2 (CDK5 regulatory subunit associated protein 2)
- NDE1 (nudE neurodevelopment protein 1)
- PAFAH1B1 (platelet activating factor acetylhydrolase 1b regulatory subunit 1)
- GCC2 (GRIP and coiled-coil domain containing 2)

Further genes annotated to more specific terms (79):
A0A1D5QZW7, A0A5F8ANS3, ARHGEF10, ARL2, AURKA, BBS4, BRCA2, BRSK1, C2CD3, CCDC102B, CCDC57, CCDC61, CCP110, CDC20B, CEP120, CEP135, CEP152, CEP192, CEP295, CEP44, CEP63, CEP68, CEP72, CEP85, CETN1,
CETN2, CHD3, CHORDC1, CKAP5, CNTLN, CNTROB, CPAP, CROCC, CTNNB1, DCTN1, DEUP1, DZIP1, FOXJ1, HAUS1, HAUS4, HAUS5, HAUS6, HAUS8, HEPACAM2, ITGB1BP2, KIAA0753, KIAA1614, KIR2DS4, LOC713490, NDEL1,
NEK2, NIN, NPM1, NUP62, PARD6A, PARD6B, PARD6G, PCLAF, PCM1, PITPNM3, PLK1, PLK4, POC1B, POC5, PPP1R12A, RBM14, ROCK2, RTTN, SAC3D1, SASS6, SGO1, SLC16A1, SSX2IP, TUBA4A, USP33,
UVRAG, UXT, WDR62, XRCC2

GO term: microtubule organizing center organization
A process that is carried out at the cellular level which results in the assembly, arrangement of constituent parts, or disassembly of a microtubule organizing center, a structure from which microtubules grow.
Identifier: GO:0031023
Synonyms: microtubule organising center organisation
Parent terms: is a microtubule-based process; is a cellular component organization; part of microtubule cytoskeleton organization
Child terms with annotated genes: centrosome cycle (78); ciliary basal body organization (4); centriole assembly (30)
